Thrombosis
Homo sapiens, DisGeNET, curated associations

UMLS: C0040053
Class: Pathologic Function

Associated genes (49):
- F2 (coagulation factor II, thrombin): score 0.58; CTD; 4 papers
- SERPINC1 (serpin family C member 1): score 0.51; CTD; 4 papers
- FGA (fibrinogen alpha chain): score 0.50; CTD, GENOMICS_ENGLAND; 1 papers
- PLAU (plasminogen activator, urokinase): score 0.50; CTD; 6 papers
- P2RY12 (purinergic receptor P2Y12): score 0.50; CTD; 1 papers
- F5 (coagulation factor V): score 0.38; CTD; 2 papers
- F3 (coagulation factor III, tissue factor): score 0.34; CTD; 2 papers
- SERPINE1 (serpin family E member 1): score 0.34; CTD; 2 papers
- PROC (protein C, inactivator of coagulation factors Va and VIIIa): score 0.34; CTD; 4 papers
- VWF (von Willebrand factor): score 0.34; CTD; 2 papers
- PROCR (protein C receptor): score 0.33; GENOMICS_ENGLAND; 0 papers
- PLAT (plasminogen activator, tissue type): score 0.32; CTD; 4 papers
- PROS1 (protein S): score 0.32; CTD; 2 papers
- SELP (selectin P): score 0.32; CTD; 1 papers
- ADAMTS13 (ADAM metallopeptidase with thrombospondin type 1 motif 13): score 0.32; GENOMICS_ENGLAND; 1 papers
- CRP (C-reactive protein): score 0.31; CTD; 1 papers
- FCGR2A (Fc gamma receptor IIa): score 0.31; CTD; 1 papers
- GAS6 (growth arrest specific 6): score 0.31; CTD; 4 papers
- GP1BA (glycoprotein Ib platelet subunit alpha): score 0.31; CTD; 1 papers
- PF4 (platelet factor 4): score 0.31; CTD; 4 papers
- PTGS2 (prostaglandin-endoperoxide synthase 2): score 0.31; CTD; 1 papers
- THBD (thrombomodulin): score 0.31; CTD; 2 papers
- TNF (tumor necrosis factor): score 0.31; CTD; 1 papers
- VHL (von Hippel-Lindau tumor suppressor): score 0.31; GENOMICS_ENGLAND; 1 papers
- MERTK (MER proto-oncogene, tyrosine kinase): score 0.31; CTD; 1 papers
- AGT (angiotensinogen): score 0.30; CTD; 2 papers
- BDKRB2 (bradykinin receptor B2): score 0.30; CTD; 1 papers
- CD2 (CD2 molecule): score 0.30; CTD; 1 papers
- CYP2C19 (cytochrome P450 family 2 subfamily C member 19): score 0.30; CTD; 1 papers
- CYP3A5 (cytochrome P450 family 3 subfamily A member 5): score 0.30; CTD; 1 papers
- EPO (erythropoietin): score 0.30; CTD; 2 papers
- F9 (coagulation factor IX): score 0.30; CTD; 1 papers
- F10 (coagulation factor X): score 0.30; CTD; 1 papers
- FLT3 (fms related receptor tyrosine kinase 3): score 0.30; CTD; 1 papers
- FUT4 (fucosyltransferase 4): score 0.30; CTD; 1 papers
- GUCY1A1 (guanylate cyclase 1 soluble subunit alpha 1): score 0.30; CTD; 1 papers
- HGF (hepatocyte growth factor): score 0.30; CTD; 1 papers
- HMOX1 (heme oxygenase 1): score 0.30; CTD; 1 papers
- KLKB1 (kallikrein B1): score 0.30; CTD; 1 papers
- MAS1 (MAS1 proto-oncogene, G protein-coupled receptor): score 0.30; CTD; 1 papers
- P2RY1 (purinergic receptor P2Y1): score 0.30; CTD; 1 papers
- PDE3A (phosphodiesterase 3A): score 0.30; CTD; 1 papers
- PODXL (podocalyxin like): score 0.30; CTD; 1 papers
- PTGER3 (prostaglandin E receptor 3): score 0.30; CTD; 1 papers
- TYRO3 (TYRO3 protein tyrosine kinase): score 0.30; CTD; 1 papers
- KLF4 (KLF transcription factor 4): score 0.30; CTD; 1 papers
- SIRT1 (sirtuin 1): score 0.30; CTD; 1 papers
- VKORC1 (vitamin K epoxide reductase complex subunit 1): score 0.30; CTD; 1 papers
- BCRP3 (BCR pseudogene 3): score 0.30; CTD; 1 papers
